Organism: Homo sapiens
Source: GenCC gene-disease validity submissions

Genes (2):
- FGFR2 (fibroblast growth factor receptor 2): definitive (autosomal dominant, Ambry Genetics); definitive (autosomal dominant, ClinGen) PMID:7719333 PMID:7719345; strong (autosomal dominant, Genomics England PanelApp); strong (autosomal dominant, Labcorp Genetics (formerly Invitae)) PMID:14613973 PMID:15523492; 2 more
- FGFR1 (fibroblast growth factor receptor 1): strong (autosomal dominant, Genomics England PanelApp); strong (autosomal dominant, Labcorp Genetics (formerly Invitae)) PMID:7874169 PMID:10942429; definitive (autosomal dominant, G2P) PMID:7719345 PMID:7874169

Disease: Pfeiffer syndrome
Identifier: MONDO:0007043
